PTCHD1 (Homo sapiens): relations recorded in curated interaction databases

PTCHD1 interacts with ATAD3A (IntAct) [PMID 36769003]; ATXN2L (IntAct) [PMID 36769003]; CSRP1 (IntAct) [PMID 36769003]; DCAF7 (IntAct) [PMID 36769003]; DDX3X (IntAct) [PMID 36769003]; DDX6 (IntAct) [PMID 36769003]; DYRK1A (IntAct) [PMID 36769003]; G3BP2 (IntAct) [PMID 36769003]; HSPA8 (IntAct) [PMID 36769003]; NUFIP2 (IntAct) [PMID 36769003]; PABPC1 (IntAct) [PMID 36769003]; RIGI (BioGRID) [PMID 32513696]; UBB (IntAct) [PMID 36769003]; USP34 (IntAct) [PMID 36769003].